microRNA set: RPRD1B
Species: Homo sapiens
Database: miEAA, miRTarBase mature

microRNAs (15):
hsa-miR-6838-5p, hsa-miR-124-3p, hsa-miR-497-5p, hsa-miR-30a-5p, hsa-miR-424-5p, hsa-miR-15a-5p, hsa-miR-195-5p, hsa-miR-3944-5p, hsa-miR-16-5p, hsa-miR-33a-5p, hsa-miR-545-3p, hsa-miR-130b-3p, hsa-miR-15b-5p, hsa-miR-103a-3p, hsa-miR-504-3p
